MAP2K6 (Homo sapiens): relations recorded in MSigDB transcription factor motif sets

MAP2K6 has its expression controlled by AR; ARNT; ATF2; CEBPA; CEBPB; DDIT3; ELF2; ELK1; ETS2; FOXF2; FOXM1; FOXO4; HLF; HMGA1; HNF1A; HNF4A; IRF7; IRF8; LEF1; MAZ; NFIL3; PAX2; PITX2; POU2F1; REPIN1.
MAP2K6 has its expression controlled by SRF; STAT1; STAT2; TCF4; ZEB1.